Organism: Drosophila melanogaster
Source: FlyEnrichr library GO Biological Process GeneRIF Predicted zscore
Set type: genes predicted for the term from their co-expression with genes already linked to it

Genes (42):
ac ana1 asl aurB borr Brd Bub3 Cdc6 Cep135 Cks30A CSN8 Dcp-1 Doc1 Dref E(spl)m8-HLH eff HDAC1 His2Av HmgD holn1 HP4 HtrA2 Kdm4A Kebab Klp67A
mei-S332 MRG15 neb neur Nlp pont rept sala san Smn Spc25 Su(H) Su(var)205 Su(var)3-9 sub tant ZIPIC

Set: maintenance of protein location in cell (GO:0032507)
